# NADPH-hemoprotein reductase activity

Organism: Schizosaccharomyces pombe
Source: Gene Ontology annotations
Aspect: molecular function
Evidence codes: IBA biological aspect of ancestor; IEA electronic annotation; IMP mutant phenotype; TAS traceable author statement

Catalysis of the reaction: NADPH + H+ + n oxidized hemoprotein = NADP+ + n reduced hemoprotein.

Genes annotated directly (1):
- ccr1 (NADPH--hemoprotein reductase): enables, IMP PMID:23737303; TAS (has input erg11) PMID:32571823; IEA; IBA

Identifier: GO:0003958
Synonyms: NADPH-ferrihemoprotein reductase activity; NADPH:cytochrome c reductase activity; NADPH:cytochrome P450 reductase activity
Parent terms: is a oxidoreductase activity, acting on NAD(P)H, heme protein as acceptor
